Organism: Homo sapiens
Source: miEAA, GO Annotations indirect mature

microRNAs (297):
hsa-miR-5094, hsa-miR-5692a, hsa-miR-32-5p, hsa-miR-6820-3p, hsa-miR-4772-3p, hsa-miR-3685, hsa-miR-7113-5p, hsa-miR-34a-5p, hsa-miR-135a-5p, hsa-miR-3164, hsa-miR-192-5p, hsa-miR-30c-1-3p, hsa-miR-4684-5p, hsa-miR-124-5p, hsa-miR-4662b, hsa-miR-18a-5p, hsa-miR-384, hsa-miR-8052, hsa-miR-323a-3p, hsa-miR-4698, hsa-miR-6807-5p, hsa-miR-6808-5p, hsa-miR-4438, hsa-miR-526b-5p, hsa-miR-4804-3p,
hsa-miR-6815-3p, hsa-miR-27a-3p, hsa-miR-509-3-5p, hsa-let-7i-5p, hsa-miR-6871-3p, hsa-miR-1250-3p, hsa-miR-153-5p, hsa-miR-6499-3p, hsa-miR-7110-3p, hsa-miR-4470, hsa-miR-19a-3p, hsa-miR-187-3p, hsa-miR-5681a, hsa-miR-20b-5p, hsa-miR-2114-3p, hsa-miR-6790-3p, hsa-miR-4728-5p, hsa-miR-10a-5p, hsa-miR-520c-3p, hsa-miR-3121-3p, hsa-miR-6807-3p, hsa-miR-4768-5p, hsa-miR-6817-3p, hsa-miR-6845-3p, hsa-miR-1273h-5p,
hsa-miR-410-5p, hsa-miR-449c-5p, hsa-miR-2681-5p, hsa-miR-335-3p, hsa-miR-125a-3p, hsa-miR-5690, hsa-miR-6875-3p, hsa-miR-1288-5p, hsa-miR-922, hsa-miR-6833-3p, hsa-miR-4537, hsa-miR-500b-3p, hsa-miR-148a-3p, hsa-miR-564, hsa-miR-4516, hsa-miR-6715b-3p, hsa-miR-335-5p, hsa-miR-6780a-5p, hsa-miR-7160-3p, hsa-miR-4487, hsa-miR-6086, hsa-miR-365b-5p, hsa-miR-4282, hsa-miR-210-3p, hsa-miR-548g-3p,
hsa-miR-6755-5p, hsa-miR-6760-5p, hsa-miR-1322, hsa-miR-24-3p, hsa-miR-3978, hsa-miR-142-5p, hsa-miR-130b-3p, hsa-miR-320a-3p, hsa-miR-320c, hsa-miR-6848-3p, hsa-miR-1-3p, hsa-miR-199a-5p, hsa-miR-181b-2-3p, hsa-miR-3658, hsa-miR-17-5p, hsa-miR-199b-5p, hsa-miR-215-5p, hsa-miR-6077, hsa-miR-130a-3p, hsa-miR-548n, hsa-miR-138-1-3p, hsa-miR-6754-5p, hsa-miR-3185, hsa-miR-145-5p, hsa-miR-8055,
hsa-miR-2682-5p, hsa-miR-625-3p, hsa-miR-4270, hsa-miR-4799-5p, hsa-let-7c-5p, hsa-miR-4512, hsa-miR-4662a-5p, hsa-miR-217-5p, hsa-miR-203a-3p, hsa-miR-7977, hsa-miR-4284, hsa-miR-186-5p, hsa-miR-3614-5p, hsa-miR-10b-3p, hsa-miR-26a-5p, hsa-miR-6779-5p, hsa-miR-3689b-3p, hsa-miR-125a-5p, hsa-miR-136-5p, hsa-miR-6821-3p, hsa-miR-3609, hsa-miR-544a, hsa-miR-4738-3p, hsa-miR-4778-3p, hsa-miR-200c-5p,
hsa-miR-3689c, hsa-miR-21-5p, hsa-let-7a-5p, hsa-miR-365a-5p, hsa-miR-1468-3p, hsa-miR-1296-5p, hsa-miR-4720-3p, hsa-miR-519a-3p, hsa-miR-29b-3p, hsa-miR-6134, hsa-let-7f-5p, hsa-miR-138-5p, hsa-miR-498-5p, hsa-miR-7106-5p, hsa-miR-4755-3p, hsa-miR-4441, hsa-miR-6799-5p, hsa-miR-519d-3p, hsa-miR-155-3p, hsa-miR-143-3p, hsa-miR-6806-5p, hsa-miR-501-5p, hsa-miR-320b, hsa-miR-6513-3p, hsa-miR-9-5p,
hsa-miR-4777-3p, hsa-miR-4748, hsa-miR-135b-5p, hsa-miR-7854-3p, hsa-miR-151a-3p, hsa-miR-1234-3p, hsa-miR-6837-5p, hsa-miR-193b-3p, hsa-miR-6809-3p, hsa-miR-338-3p, hsa-miR-4279, hsa-miR-6788-5p, hsa-miR-4742-3p, hsa-miR-4735-3p, hsa-miR-497-3p, hsa-miR-5696, hsa-miR-940, hsa-miR-452-5p, hsa-miR-7151-3p, hsa-miR-3611, hsa-miR-4426, hsa-miR-6895-5p, hsa-miR-30c-2-3p, hsa-miR-6823-3p, hsa-miR-576-3p,
hsa-miR-106b-5p, hsa-miR-92a-3p, hsa-miR-155-5p, hsa-miR-589-3p, hsa-miR-130a-5p, hsa-miR-146a-5p, hsa-miR-942-5p, hsa-miR-365a-3p, hsa-miR-494-3p, hsa-miR-181a-5p, hsa-miR-5001-3p, hsa-miR-935, hsa-miR-142-3p, hsa-miR-106a-3p, hsa-miR-106a-5p, hsa-miR-3160-3p, hsa-miR-7160-5p, hsa-miR-6883-5p, hsa-miR-2909, hsa-miR-149-5p, hsa-miR-4694-3p, hsa-miR-6878-5p, hsa-miR-299-5p, hsa-miR-93-5p, hsa-miR-874-3p,
hsa-miR-7-5p, hsa-miR-640, hsa-miR-337-3p, hsa-miR-618, hsa-miR-3074-3p, hsa-miR-149-3p, hsa-miR-4418, hsa-miR-106b-3p, hsa-miR-6872-3p, hsa-miR-7162-3p, hsa-miR-378a-5p, hsa-miR-23c, hsa-miR-429, hsa-miR-146b-5p, hsa-miR-3662, hsa-miR-6789-3p, hsa-miR-1245a, hsa-miR-125b-5p, hsa-miR-4659b-3p, hsa-miR-16-1-3p, hsa-miR-8079, hsa-miR-7158-5p, hsa-miR-371b-3p, hsa-miR-20a-5p, hsa-miR-548ah-5p,
hsa-miR-26b-5p, hsa-miR-1910-3p, hsa-miR-423-3p, hsa-miR-3148, hsa-miR-383-3p, hsa-miR-221-3p, hsa-miR-4659a-3p, hsa-miR-107, hsa-miR-3689a-3p, hsa-miR-5693, hsa-miR-33a-5p, hsa-miR-377-5p, hsa-miR-877-3p, hsa-miR-223-3p, hsa-miR-5571-5p, hsa-miR-95-5p, hsa-miR-29b-1-5p, hsa-miR-887-5p, hsa-miR-7153-3p, hsa-miR-200a-3p, hsa-miR-138-2-3p, hsa-miR-23b-3p, hsa-miR-6762-3p, hsa-miR-34b-5p, hsa-miR-22-3p,
hsa-miR-5089-3p, hsa-miR-6781-5p, hsa-miR-324-3p, hsa-miR-92b-3p, hsa-miR-30a-5p, hsa-miR-433-3p, hsa-miR-21-3p, hsa-miR-122-5p, hsa-let-7e-5p, hsa-miR-4647, hsa-miR-23a-3p, hsa-miR-6893-5p, hsa-miR-3668, hsa-let-7b-5p, hsa-miR-1178-3p, hsa-miR-30b-3p, hsa-miR-124-3p, hsa-miR-4499, hsa-miR-5581-3p, hsa-miR-6843-3p, hsa-miR-98-5p, hsa-miR-664b-3p, hsa-miR-4746-3p, hsa-miR-509-5p, hsa-miR-18b-5p,
hsa-miR-4685-5p, hsa-miR-5681b, hsa-miR-6785-5p, hsa-miR-3128, hsa-miR-3663-5p, hsa-miR-6131, hsa-miR-451a, hsa-miR-375-3p, hsa-miR-329-5p, hsa-miR-889-3p, hsa-miR-96-5p, hsa-miR-424-5p, hsa-miR-630, hsa-miR-6511a-5p, hsa-miR-4464, hsa-miR-579-3p, hsa-miR-340-5p, hsa-miR-4463, hsa-miR-558, hsa-miR-519c-3p, hsa-miR-3199, hsa-miR-1181

microRNA set: positive regulation of cytokine production involved in inflammatory response (GO:1900017)
